Plasmodium falciparum NF54: curated Gene Ontology annotations
Source: UniProt-GOA
Evidence codes: EXP inferred from experiment; IDA direct assay; IMP mutant phenotype; ISS sequence or structural similarity

Golgi membrane (cellular component, GO:0000139)
- ARF1 (ADP-ribosylation factor 1): located in, ISS

actin filament (cellular component, GO:0005884)
- ACT2 (Actin-2): located in, ISS
- ACT1 (Actin-1): located in, ISS

cell surface (cellular component, GO:0009986)
- PF230 (Gametocyte surface protein P230): located in, EXP PMID:33741942; located in, EXP PMID:32709983; located in, EXP PMID:8479460
- P230p (Male gametocyte surface protein P230p): located in, ISS
- ENO (Enolase): located in, EXP PMID:21949403

chromosome (cellular component, GO:0005694)
- HDP1 (Homeobox-like protein HDP1): located in, EXP PMID:35087229

cytoplasm (cellular component, GO:0005737)
- PKG (cGMP-dependent protein kinase): located in, ISS
- ACT2: located in, ISS
- ACT1: located in, ISS
- PMVII (Plasmepsin VII): located in, EXP PMID:26911483
- CSP (Circumsporozoite protein): located in, ISS
- PATPL1 (Patatin-like phospholipase 1): located in, IDA PMID:31413195; located in, IDA PMID:31734953
- PDCK1 (Calcium-dependent protein kinase 1): located in, IMP PMID:29311293
- ENO: located in, EXP PMID:19642995

endoplasmic reticulum (cellular component, GO:0005783)
- BIP (Endoplasmic reticulum chaperone BIP): located in, ISS
- POFUT2 (GDP-fucose protein O-fucosyltransferase 2): located in, IDA PMID:28916755

endoplasmic reticulum membrane (cellular component, GO:0005789)
- PKG: located in, ISS
- PMV (Plasmepsin V): located in, IMP PMID:31851913

exoneme (cellular component, GO:0044311)
- PMX (Plasmepsin X): located in, IDA PMID:29074774

external side of plasma membrane (cellular component, GO:0009897)
- CSP: located in, IDA PMID:27128092

host cell plasma membrane (cellular component, GO:0020002)
- PDCK1: located in, ISS

membrane (cellular component, GO:0016020)
- PDCK1: located in, ISS

nucleus (cellular component, GO:0005634)
- ACT1: located in, ISS
- HDP1: located in, EXP PMID:35087229
- ENO: located in, ISS

plasma membrane (cellular component, GO:0005886)
- PF230: located in, EXP PMID:33741942; located in, EXP PMID:32709983; located in, EXP PMID:8479460
- CSP: located in, EXP PMID:27128092
- PDCK1: located in, IMP PMID:29311293
- P230p: located in, EXP PMID:30297725
- SOPT (Inactive subtilisin-like protease SOPT): located in, EXP PMID:29873127
- ENO: located in, ISS

rhoptry (cellular component, GO:0020008)
- PMIX (Plasmepsin IX): located in, IDA PMID:29074774

sperm flagellum (cellular component, GO:0036126)
- PDCK1: located in, IMP PMID:29311293

symbiont-containing vacuole membrane (cellular component, GO:0020005)
- PDCK1: located in, ISS
- Pfs16 (Parasitophorous vacuole membrane protein S16): located in, EXP PMID:2038355

vacuole (cellular component, GO:0005773)
- Pfs16: located in, ISS
- ENO: located in, ISS

A2-type glycerophospholipase activity (molecular function, GO:0004623)
- PATPL1: enables, IDA PMID:31413195

ATP hydrolysis activity (molecular function, GO:0016887)
- BIP: enables, ISS
- ACT2: enables, ISS
- ACT1: enables, ISS

GTPase activity (molecular function, GO:0003924)
- ARF1: enables, ISS

aspartic-type endopeptidase activity (molecular function, GO:0004190)
- PMX: enables, IMP PMID:29074774

cGMP-dependent protein kinase activity (molecular function, GO:0004692)
- PKG: enables, IDA PMID:16325279

calcium-dependent protein serine/threonine kinase activity (molecular function, GO:0009931)
- PDCK1: enables, IDA PMID:27923926

phosphopyruvate hydratase activity (molecular function, GO:0004634)
- ENO: enables, IDA PMID:15606772

protein homodimerization activity (molecular function, GO:0042803)
- ENO: enables, IDA PMID:15606772

protein serine kinase activity (molecular function, GO:0106310)
- PKG: enables, EXP PMID:16325279
- PDCK1: enables, EXP PMID:27923926

structural constituent of cytoskeleton (molecular function, GO:0005200)
- ACT2: enables, ISS
- ACT1: enables, ISS

development of symbiont in host (biological process, GO:0044114)
- AQP2 (Aquaporin-2): involved in, IMP PMID:37883438

entry into host cell by a symbiont-containing vacuole (biological process, GO:0085017)
- CSP: involved in, IMP PMID:32451496
- PMIX: involved in, IMP PMID:29074774
- PMX: involved in, IMP PMID:29074774

exit from host cell (biological process, GO:0035891)
- PMX: involved in, IMP PMID:29074774

female gamete generation (biological process, GO:0007292)
- PDCK1: involved in, IMP PMID:29311293

gamete generation (biological process, GO:0007276)
- PATPL1: involved in, IMP PMID:31413195; involved in, IMP PMID:31734953

male gamete generation (biological process, GO:0048232)
- PDCK1: involved in, IMP PMID:29311293

phosphatidylcholine catabolic process (biological process, GO:0034638)
- PATPL1: involved in, IDA PMID:31413195; involved in, IDA PMID:31734953

protein phosphorylation (biological process, GO:0006468)
- PKG: involved in, IDA PMID:16325279

protein processing (biological process, GO:0016485)
- PMIX: involved in, IMP (has input UniProtKB:W7K9M0) PMID:29074774
- PMX: involved in, IMP (has input UniProtKB:W7K9M0) PMID:29074774
- PMV: involved in, IMP PMID:31851913

symbiont-mediated actin polymerization-dependent cell-to-cell migration in host (biological process, GO:0070360)
- ACT2: involved in, ISS
- ACT1: involved in, ISS

vesicle-mediated transport to the plasma membrane (biological process, GO:0098876)
- PMV: involved in, IMP PMID:31851913
